keratinocyte migration
Canis lupus familiaris, Gene Ontology annotations

The directed movement of a keratinocyte, epidermal cells which synthesize keratin, from one site to another.

Identifier: GO:0051546
Parent terms: is a epithelial cell migration
Aspect: biological process
Evidence codes: IEA electronic annotation

Genes annotated directly (1):
- FERMT1 (FERM domain containing kindlin 1): involved in, IEA
